Set: Apoptosis-related network due to altered Notch3 in ovarian cancer(Homo sapiens)
Species: Homo sapiens
Database: Harmonizome dataset WikiPathways Pathways
Link: http://www.wikipathways.org/instance/WP2864_r79278
Set type: pathway

Genes (52):
- TNFRSF21 (TNF receptor superfamily member 21)
- SQSTM1 (sequestosome 1)
- YBX3 (Y-box binding protein 3)
- HSPB1 (heat shock protein family B (small) member 1)
- APOE (apolipoprotein E)
- IER3 (immediate early response 3)
- ANXA5 (annexin A5)
- ABL1 (ABL proto-oncogene 1, non-receptor tyrosine kinase)
- NFKB1 (nuclear factor kappa B subunit 1)
- RNF7 (ring finger protein 7)
- NET1 (neuroepithelial cell transforming 1)
- CUL1 (cullin 1)
- HSPA5 (heat shock protein family A (Hsp70) member 5)
- VIM (vimentin)
- MAPK1 (mitogen-activated protein kinase 1)
- PTK2 (protein tyrosine kinase 2)
- RIPK2 (receptor interacting serine/threonine kinase 2)
- PKN1 (protein kinase N1)
- BEX3 (brain expressed X-linked 3)
- AXIN1 (axin 1)
- CASP7 (caspase 7)
- JUND (JunD proto-oncogene, AP-1 transcription factor subunit)
- TNFRSF10B (TNF receptor superfamily member 10b)
- HDAC1 (histone deacetylase 1)
- ERN1 (endoplasmic reticulum to nucleus signaling 1)
- CUL5 (cullin 5)
- VAV3 (vav guanine nucleotide exchange factor 3)
- TNF (tumor necrosis factor)
- RPS6KB1 (ribosomal protein S6 kinase B1)
- PAK2 (p21 (RAC1) activated kinase 2)
- HELLS (helicase, lymphoid specific)
- ETS1 (ETS proto-oncogene 1, transcription factor)
- ERBB3 (erb-b2 receptor tyrosine kinase 3)
- IL7R (interleukin 7 receptor)
- APP (amyloid beta precursor protein)
- CTNNA1 (catenin alpha 1)
- CDKN1B (cyclin dependent kinase inhibitor 1B)
- AKT1 (AKT serine/threonine kinase 1)
- NRG1 (neuregulin 1)
- SOCS3 (suppressor of cytokine signaling 3)
- SMAD7 (SMAD family member 7)
- CDKN1A (cyclin dependent kinase inhibitor 1A)
- SERBP1 (SERPINE1 mRNA binding protein 1)
- TRAF1 (TNF receptor associated factor 1)
- BIRC5 (baculoviral IAP repeat containing 5)
- HSPD1 (heat shock protein family D (Hsp60) member 1)
- GCLC (glutamate-cysteine ligase catalytic subunit)
- CARD14 (caspase recruitment domain family member 14)
- NQO1 (NAD(P)H quinone dehydrogenase 1)
- THBS1 (thrombospondin 1)
- F2R (coagulation factor II thrombin receptor)
- PTK2B (protein tyrosine kinase 2 beta)
